Gene list: 15608674-Table1
Species: Homo sapiens
Database: Harmonizome dataset GeneSigDB Published Gene Signatures
Study: PMID:15608674
Link: http://genesigdb.org/genesigdb/signaturedetail.jsp?signatureId=15608674-Table1
Set type: PubMedID
Association: gene-PubMedID associations by PubMedID of publication reporting gene signature
Measurement: association by data aggregation

Genes (57):
ANXA8L1 ARHGDIB ASS1 B4GALT1 BRAP C1S C3 C4BPB CASP9 CCN1 CCN2 CD74 CFB CLU CPS1 ELL2 EPAS1 ESRP2 FBN1 FBN2 FN1 FOLR1 FOLR2 FOLR3 FSTL3
G0S2 GALNT2 HLA-DMA HLA-DPB1 HLA-DRB3 ID1 IFI27 IGFBP4 INSIG1 ITPR1 KRT7 KYNU LCMT2 MAGEA6 MAGEA9 NT5E PDE3A PLAU PRMT3 PTGES PTGS2 RABEPK S100P SGK1 SLC27A2
SLC3A2 SLC7A5 SORD TCIM TSC22D1 VIM WNT5A
